NAIF1 (nuclear apoptosis inducing factor 1)
Homo sapiens, ChEA3 tissue library, brain

Content: genes co-expressed with the factor in samples of this tissue

Co-expressed genes (300):
OR10G8, HMGN2P32, ANHX, CTD-2290C23.1, CTD-2012B7.1, GAPDHP42, TRGV9, IGKV3OR2-268, C2orf69P2, MEFV, ZC3H12D, RPS4XP4, ZCCHC8, PRRG4, DUSP12, PIGR, RP11-483G21.3, CA5A, SNX18P24, FCAR, GPR157, HCAR1, TCF23, DAAM1, CCL28,
CLEC4C, BTBD7P1, IKZF3, ZNF556, GTF2F2, SIT1, CTC-563A5.4, ZNG1F, SMC3, TLCD2, BIRC5, CKS2, RP11-644F5.10, NR6A1, TRIM72, H2AZ1, EIF2S3, RP11-266L9.1, ARMH4, SDR42E1, TFDP2, TNFRSF9, RPS15AP36, PSMA6, LSM12,
FAAP24, SEC11A, MRGPRX2, RP11-72M10.7, SKA1, SPC24, SLFN13, TUBBP1, ZNF554, RP3-449O17.1, CLEC20A, CD3G, HMGB2, METTL2B, ZNG1C, C2CD4A, IGHVII-20-3, RP1-85D24.2, RPAIN, ZNF716, SKIDA1, RP1-200G19.1, KRT38, CFL1P8, RBX1,
PCLAF, SLC52A1, TRIM38, RP11-373A6.1, C5AR2, IDO2, RP11-497H16.7, CCN5, AC156455.2, SEM1, ORC6, CHEK2, TREML4, CTB-134H23.3, ZNF969P, IARS2P1, MARVELD2, TMEM156, ATP1B4, LRRD1, CLEC3A, RP11-1035H13.3, ORAI1, PRODH2, KB-1980E6.2,
MZB1, GGT6, CDC25C, PCDHB1, CENPK, CTD-2521M24.4, PIWIL1, RP11-386I23.1, SIGLEC11, RP11-617J18.1, TMEM106A, HNRNPA1L3, AL365202.1, XPNPEP3, INMT, F2RL3, MIA2, MLANA, SLC25A45, NOP16, RP11-959F10.4, PRR11, NOP10, RAP2B, HTRA2,
ACTG1P17, RP4-753D5.3, RTRAF, UBE2C, TOMM22, CASP14, CLEC7A, NANOG, RP11-616L12.4, IYD, TMEM14B, ELOCP33, HMGN2, RP11-208P4.1, GCNT3, NIBAN3, SUMO1, MRPL48, TSPAN10, GUSBP6, RP11-347C12.3, CYLC1, ABC7-42418200C9.1, RPS3, TOR1AIP2,
SLC25A51P1, SKA2, AOC4P, RP11-286N22.8, SLX4IP, BRD3, RNF135, TRAIP, CDKN3, RP11-382D8.5, CENPL, SEC14L6, IQANK1, HMGB1P39, MSH5, FBXO48, CDHR4, AGXT, C19orf25, PKD1L2, LAT2, TRA2A, PARD6B, CKS1B, DEDD,
ATP8B3, IZUMO2, CCNA2, AC080002.1, RP11-5K16.3, AC005176.2, CYP1A2, OSTC, CARD8, SHISAL2A, CBX3, CCNK, SHCBP1, SLC4A1, SRRM1, MYO3B, LDLRAD1, EXOSC8, WDR73, ZNF286B, SLC27A5, RP11-229P13.2, ERN2, CCDC167, IZUMO1,
PSD4, RP11-15G8.1, NUP43, SCIN, FCRL1, WDR62, RP11-1174L13.2, FUT2BP, ILF2, TRIM73, MRPS15, SMAGP, SHOX, HES2, CTD-2269E23.3, BNIP3P28, STMND1, SYNJ2BP, DRAM1, ABCG5, PAN3, CKAP2, LINC02210, HNRNPDL, DDX47,
RP11-12D5.5, S1PR2, CATSPERB, CNR2, ZFP42, LRTM1, CENPI, AL353898.1, RP11-231P20.2, METTL8, NASP, AP003068.18, RP11-124L9.1, ADGRD2, TMEM41A, HJURP, ZNF765, ZBTB3, NDE1, PTTG1, MRPS17, TPX2, RPL21, ACOXL, CCBE1,
ADAM3A, AFMID, ACTG1P9, CIBAR1P2, ZNF599, RP5-1000K24.2, EXOG, DDX50, PIGBOS1, SFXN2, HAUS8, EIF3H, ZNF738, APOC1P1, CHAF1B, SALL4, SULT2A1, AL354828.1, CTC-507E2.2, CTC-451P13.1, LRMDA, TMED4, ALG1L7P, CCDC200, POLR2H,
RP11-182I10.2, NBPF17P, DPH6, PSMB4, SPIB, RP11-762H8.2, LRRC57, KLB, SRSF3, HIGD1AP12, P2RX4, HSPE1P3, RP3-476K8.4, SLC7A9, RSL1D1, DDIT3, IL12RB1, SH2D3A, RP11-153I24.5, THRAP3, SACK1F, ME2, SLC7A7, SACK1G, GHR
